Organism: Caenorhabditis elegans
Source: WormBase phenotype annotations

Genes whose perturbation gives this phenotype (49):
- ncbp-1 (Nuclear cap-binding protein subunit 1): (RNAi) WBPaper00036213
- sqt-1 (Cuticle collagen sqt-1): (allele) WBPaper00000465; (allele) WBPaper00005747
- ain-1 (ALG-1 INteracting protein): (allele) WBPaper00040868
- egl-18 (Putative transcription factor egl-18): (allele) WBPaper00005609; (RNAi) WBPaper00004833
- dpy-3 (Nematode cuticle collagen N-terminal domain-containing protein): (allele) WBPaper00000465; (allele) WBPaper00005747
- nhr-67 (Nuclear hormone receptor family member nhr-67): (allele) WBPaper00039839
- dpy-2 (Cuticle collagen dpy-2): (allele) WBPaper00000465; (allele) WBPaper00005747
- T14B4.19 (Tantalus domain-containing protein): (allele) WBPaper00000465; (allele) WBPaper00005747
- dex-1 (Dendrite extension defective protein 1): (allele) WBPaper00055692
- bub-1 (Mitotic checkpoint serine/threonine-protein kinase bub-1): (RNAi) WBPaper00066395
- dpy-5 (Cuticle collagen dpy-5): (allele) WBPaper00005747; (RNAi) WBPaper00053771
- sqt-2 (Nematode cuticle collagen N-terminal domain-containing protein): (allele) WBPaper00005747; (RNAi) WBPaper00053771
- alg-2 (Protein argonaute-1): (allele) WBPaper00040868
- cut-6 (Cuticlin-6): (RNAi) WBPaper00025242
- qua-1 (Protein qua-1): (allele) WBPaper00027129
- xpo-1 (Exportin-1 C-terminal domain-containing protein;Importin N-terminal domain-containing protein): (RNAi) WBPaper00036213
- dpy-17 (Cuticle collagen dpy-17): (allele) WBPaper00005747
- dpy-18 (Prolyl 4-hydroxylase subunit alpha-1): (allele) WBPaper00005747
- lon-2 (LONg): (allele) WBPaper00005747
- lon-3 (Cuticle collagen lon-3): (allele) WBPaper00005747
- dpy-9 (Nematode cuticle collagen N-terminal domain-containing protein): (allele) WBPaper00005747
- kin-19 (Casein kinase I isoform alpha): (RNAi) WBPaper00066011
- ref-1 (Regulator of fusion ref-1): (allele) WBPaper00004710
- alg-1 (Protein argonaute-1): (allele) WBPaper00026707; (allele) WBPaper00067357; (RNAi) WBPaper00004772; 1 more
- rol-6 (Cuticle collagen rol-6): (allele) WBPaper00000465
- lon-1 (Protein lon-1;SCP domain-containing protein): (allele) WBPaper00005747
- T07D3.10 (ncRNA): (allele) WBPaper00040868
- ali-1: (allele) WB:WBVar00144406
- dpy-13 (Cuticle collagen dpy-13): (RNAi) WBPaper00053771
- dpy-8 (Nematode cuticle collagen N-terminal domain-containing protein): (allele) WBPaper00000465; (allele) WBPaper00005747
- F55A8.7: (allele) WBPaper00005609
- T07D3.11 (ncRNA): (allele) WBPaper00040868
- nhr-25 (Nuclear hormone receptor family member nhr-25): (RNAi) WBPaper00024664
- nekl-3 (Serine/threonine-protein kinase nekl-3): (RNAi) WBPaper00066395
- blmp-1 (B lymphocyte-induced maturation protein 1 homolog): (allele) WBPaper00045431
- ubc-12 (NEDD8-conjugating enzyme ubc-12): (RNAi) WBPaper00005337
- puf-9 (PUM-HD domain-containing protein): (allele) WBPaper00029255
- ncbp-2 (Nuclear cap-binding protein subunit 2): (RNAi) WBPaper00036213
- dpy-11 (Thioredoxin-related transmembrane protein 1): (allele) WBPaper00005747; (RNAi) WBPaper00053771
- bli-5 (Kunitz-type protein bli-5): (RNAi) WBPaper00027125
- calu-1 (EF-hand domain-containing protein;Reticulocalbin-3): (allele) WBPaper00035135
- air-2 (Aurora/IPL1-related protein kinase 2): (RNAi) WBPaper00066395
- dcr-1 (Death-promoting deoxyribonuclease): (RNAi) WBPaper00004772
- chk-1 (Serine/threonine-protein kinase chk-1): (RNAi) WBPaper00066395
- dpy-7 (Cuticle collagen dpy-7): (allele) WBPaper00000465
- sqt-3 (Collagen triple helix repeat protein;Cuticle collagen 1): (allele) WBPaper00000465; (allele) WBPaper00005747
- mlt-10 (Molting protein mlt-10): (allele) WBPaper00036066
- dre-1 (F-box domain-containing protein;F-box protein dre-1): (allele) WBPaper00045431
- C08F8.10 (ncRNA): (allele) WBPaper00039839

Further genes annotated to more specific terms (55):
let-92, skr-18, grd-4, let-526, atg-3, unc-59, col-19, pop-1, spd-1, phkg-1, orc-4, ned-8, ubc-9, mec-7, wrt-4, clh-1, xpd-1, lin-42, F29B9.5, skr-1, let-7, F56B3.4, elt-1, hog-1, madf-3,
sea-2, ptr-1, pash-1, ptr-20, Y87G2A.1, ula-1, grd-2, ptr-3, grd-5, wrt-7, nhr-23, cul-1, C15C6.1, ptr-4, ptr-17, daf-12, wrt-1, rbx-2, rbm-39, rbx-1, orc-2, cuti-1, let-502, hbl-1, grd-8,
fust-1, rbm-28, B0207.6, zag-1, ipla-1

Phenotype: alae morphology variant
Animals exhibit variations in the organization of the longitudinal ridges on the cuticle along the length of the animal, from that observed for control animals of the same developmental stage.
Identifier: WBPhenotype:0001412
Parent terms: is a cuticle morphology variant
Child terms with annotated genes: branched adult alae (10); breaks in alae (55); multiple alae (14)
